Organism: Homo sapiens
Source: TFLink, small-scale evidence

Targets (1):
- SLC1A4 (solute carrier family 1 member 4): chromatin immunoprecipitation assay, inferred by curator [GTRD, ReMap, TRRUST]; PMID 29126285, 29087512, 17617614, 27924024

Transcription factor: CREB3L1 (cAMP responsive element binding protein 3 like 1)
